Relations of Homo sapiens LEMD1 in curated interaction databases, through Pathway Commons

LEMD1 interacts with AQP6 (IntAct/BioGRID) [PMID 32296183]; BLCAP (IntAct/BioGRID) [PMID 32296183]; EBP (IntAct/BioGRID) [PMID 32296183]; ERMAP (IntAct/BioGRID) [PMID 32296183]; JAGN1 (IntAct/BioGRID) [PMID 32296183]; MEOX2 (BioGRID) [PMID 32296183]; MGST3 (IntAct/BioGRID) [PMID 32296183]; NPM1 (IntAct/BioGRID) [PMID 30021884]; RARA (BioGRID) [PMID 30021884]; REEP4 (IntAct/BioGRID) [PMID 32296183]; RETREG3 (IntAct/BioGRID) [PMID 32296183]; SCN3B (IntAct/BioGRID) [PMID 32296183]; SLC16A7 (IntAct/BioGRID) [PMID 32296183]; TMPPE (IntAct/BioGRID) [PMID 32296183]; ZDHHC15 (IntAct/BioGRID) [PMID 32296183].